Organism: Gallus gallus
Source: Gene Ontology annotations
Aspect: biological process
Evidence codes: IBA biological aspect of ancestor; IEA electronic annotation

Genes annotated directly (3):
- DMD (dystrophin): involved in, IBA
- LOC395944 (voltage-gated sodium channel SNS): involved in, IEA
- SCN5A (sodium voltage-gated channel alpha subunit 5): involved in, IEA

Further genes annotated to more specific terms (80):
- RYR2 (ryanodine receptor 2)
- CAMK2G (calcium/calmodulin dependent protein kinase II gamma)
- ZC3H12A (zinc finger CCCH-type containing 12A)
- KBTBD13 (kelch repeat and BTB domain containing 13)
- P2RX4 (purinergic receptor P2X 4)
- A0A8V0YNK0
- AKAP6 (A-kinase anchoring protein 6)
- GJA5 (gap junction protein alpha 5)
- MTPN (myotrophin)
- BMP10 (bone morphogenetic protein 10)
- CTTN (cortactin)
- EHD3 (EH domain containing 3)
- HAND2 (heart and neural crest derivatives expressed 2)
- TMEM8C (transmembrane protein 8C)
- ANK2 (ankyrin 2)
- EDN3 (endothelin 3)
- IGFBP5 (insulin like growth factor binding protein 5)
- MYBPC3 (myosin binding protein C3)
- SCN4A (sodium voltage-gated channel alpha subunit 4)
- GATA5 (GATA binding protein 5)
- PKP2 (plakophilin 2)
- A0A8V0Z6Z5
- CALM1 (calmodulin 1)
- DOCK5 (dedicator of cytokinesis 5)
- NKX2-5 (NK2 homeobox 5)
- AKAP9 (A-kinase anchoring protein 9)
- STC1 (stanniocalcin 1)
- DSP (desmoplakin)
- LMCD1 (LIM and cysteine rich domains 1)
- MYLK (myosin light chain kinase)
- GPER1 (G protein-coupled estrogen receptor 1)
- ATP2A1
- IGF1 (insulin like growth factor 1)
- CASQ2 (calsequestrin 2)
- JUP (junction plakoglobin)
- RNF207 (ring finger protein 207)
- CAV3 (caveolin 3)
- TRPC3 (transient receptor potential cation channel subfamily C member 3)
- COX16 (COX16, cytochrome c oxidase assembly homolog)
- DSG2 (desmoglein 2)
- DOCK4 (dedicator of cytokinesis 4)
- HCN4 (hyperpolarization activated cyclic nucleotide gated potassium channel 4)
- CTNNA3 (catenin alpha 3)
- CHRM3 (cholinergic receptor muscarinic 3)
- A0A8V0YDX3
- ADGRD1 (adhesion G protein-coupled receptor D1)
- SPX (spexin hormone)
- FGF13 (fibroblast growth factor 13)
- DLG1 (discs large MAGUK scaffold protein 1)
- CHRM2 (cholinergic receptor muscarinic 2)
- ATP2B4 (ATPase plasma membrane Ca2+ transporting 4)
- MEF2A (myocyte enhancer factor 2A)
- KCNJ2 (Potassium inwardly rectifying channel subfamily J member 2)
- TNNT2 (troponin T2, cardiac type)
- TNNT3 (troponin T3, fast skeletal type)
- ATP1A2 (ATPase Na+/K+ transporting subunit alpha 2)
- CAV1 (caveolin 1)
- SRF (serum response factor)
- MYOG (myogenin)
- MYLK2 (myosin light chain kinase 2)
- A0A8V0ZUU8
- NOTCH1 (notch 1)
- MYOCD (myocardin)
- NMU (neuromedin U)
- PDE9A (phosphodiesterase 9A)
- FKBP1A (FK506 binding protein 1A)
- CACNA1C (calcium voltage-gated channel subunit alpha1 C)
- ATP1B1 (ATPase Na+/K+ transporting subunit beta 1)
- PLN (phospholamban)
- ADRA1B (adrenoceptor alpha 1B)
- GRK2 (G protein-coupled receptor kinase 2)
- CLIC2 (chloride intracellular channel 2)
- EDN2 (endothelin 2)
- ADRA2C (adrenoceptor alpha 2C)
- MYL3 (myosin, light chain 3, alkali; ventricular, skeletal, slow)
- GSTO2 (glutathione S-transferase omega 2)
- NOS3 (nitric oxide synthase 3)
- ATP2A2 (ATPase sarcoplasmic/endoplasmic reticulum Ca2+ transporting 2)
- KCNQ1 (potassium voltage-gated channel subfamily Q member 1)
- OXTR (oxytocin receptor)

GO term: regulation of muscle system process
Any process that modulates the frequency, rate or extent of a muscle system process, a multicellular organismal process carried out by any of the organs or tissues in a muscle system.
Identifier: GO:0090257
Parent terms: is a regulation of system process
Regulates: regulates muscle system process
Child terms with annotated genes: regulation of muscle contraction (65); regulation of muscle hypertrophy (17); regulation of muscle adaptation (20); regulation of relaxation of muscle (3)
